Organism: Homo sapiens
Source: ChEA3 tissue library, muscle
Content: genes co-expressed with the factor in samples of this tissue

Co-expressed genes (300):
PTPN4, UBR2, SNX13, CEP350, MED13, CDKAL1, HECTD1, TOGARAM1, USP24, PCMTD1, ROCK2, ZFX, SPPL2A, WDR7, MRPS30, N4BP2L2, PRKAA2, ZBTB44, CACUL1, PIAS2, PYGO1, PCM1, CLASP2, USP47, RALGAPA1,
VPS13A, KLHL24, UBE3A, ANKAR, USP15, ATG2B, TDRD3, B3GALNT2, ACOX1, SMAD4, ATP8A1, NEK10, SP4, BRD10, CEP85L, USF3, TNKS2, UBN2, ZNF780B, TMEM14EP, ZC3H6, PEX13, SIM1, LNPEP, SAR1B,
ANO5, VCPIP1, TTC21B, AC096949.1, DMD, DYRK1A, HERC1, PPM1A, FBXL4, ZNF782, ZC3H12C, ZNF573, RMND5A, TCP11L2, FBXW7, FNIP1, MAP2K6, JAK2, AKAP9, UBR3, RC3H1, GCFC2, SOX6, ELF2, MBNL1,
NHLRC2, ATP8A2P2, PPP1R3A, SPG11, ZNF680, KANSL1L, VPS13D, BRWD1, PTPRQ, RIF1, ADAM20, HOOK3, ZNF407, SLCO5A1, BLTP1, VWA8, ZNF33A, RORA, DPH6, USP25, MIGA1, ICE2, ELK4, SOS2, DDI2,
DENND1B, ESR1, ABCA5, APPL1, GPATCH2L, ZYG11B, ZBTB20, DPP8, SIX4, EGF, VPS13C, ZNF17, RICTOR, FGGY, ZNF510, HIPK3, ZNF808, DIAPH2, MTPAP, KIF1B, LNPK, CTD-2540L5.9, NEB, CMYA5, PDE4D,
CH17-472G23.4, SLC7A2, PKD2L2, CPED1, ZNF776, FHIP1A, TUT4, UNC13B, RTTN, NR1D2, RP11-213G2.3, FAM185A, ZFYVE9, APC, FANCM, PUS10, RPS6KA3, ZNF772, ZNF546, KPNA4, ZNF91, ASH1L, KIAA0232, RP11-18B3.2, GIGYF2,
MLH3, YTHDC2, AC013461.1, SALL4P7, TSPYL6, MLANA, SLC60A2, AKAP6, MYO9A, RAB21, MTR, SRMP2, FGD4, TAS2R30, RALGAPA2, ZNF594, RBL1, TTN, GOLGA4, SCAF8, RB1CC1, ZNF543, OTUD7B, USP13, PDE4DIP,
UNC13C, CLASP1, ARMC8, PPP2R3A, PPP6R3, NR3C2, AC006994.1, TPP2, PDE7A, ARK2N, DOCK4, ANAPC1, PCNX1, ABCC9, ZBTB25, SSH2, F8, C14orf39, KLHL31, GPBP1L1, ETFBKMT, PLCL2, PCDHGB8P, REV1, MED13L,
TATDN2P3, EXOC8, VPS8, ADRB2, FILIP1L, ZNF280D, AC003989.4, MIA2, DBT, CUL5, IDE, ZXDA, KCNJ2, KMT2C, CAMSAP2, ZNF236, INO80D, AGBL1, ECPAS, ZNF283, RP11-177N22.2, ATG14, CLIP1, SPATA31G1, PPARA,
CNOT4, ZNF398, NAA25, TAS2R13, LTN1, RNF144B, MORC3, MYPN, BICRAL, PATJ, PCDHGA8, RP11-18B3.3, SPAG9, CACNA2D1, ZNF790, RP11-454F8.2, MKRN5P, LIFR, EPC1, KCNRG, ATF7IP, MDN1, ZNF248, DNAJC16, RP11-5N19.3,
HIVEP2, KRIT1, BIRC6, ZNF44, UBXN2A, SLC49A4, VEZT, PPM1L, LCOR, KTN1, LONP2, RNF115, DENND2C, SLC16A10, KLHL8, GPR18, CARF, ARIH1, RASGRP3, NOL9, CCNL2P1, RP11-176H8.1, GAPVD1, DMXL1, TRAPPC8,
STRN3, RNF169, ZBED6, KIAA0408, IBTK, USP9X, C6orf163, ZFAND4, BMP2KL, USP54, NEK4, ANKRD26, BCLAF3, RBM15, RP11-1023L17.1, EYA4, ICE1, FSD1L, DOP1A, GS1-115G20.2, HELZ, C3orf49, STYX, TTBK2, ZNF507

Transcription factor: IKZF2 (IKAROS family zinc finger 2)
